Organism: Xenopus tropicalis
Source: Alliance of Genome Resources disease annotations
Evidence codes: IEA electronic annotation

Associated genes (1):
- chd7 (chromodomain helicase DNA binding protein 7): implicated via orthology, IEA based on CHD7 (Hsa)

Disease: hypogonadotropic hypogonadism 5 with or without anosmia
A hypogonadotropic hypogonadism that is characterized by autosomal dominant inheritance and has material basis in heterozygous mutation in the CHD7 gene on chromosome 8q12.
Identifier: DOID:0090084
Synonyms: HH5
Parent terms: is a autosomal dominant disease; is a hypogonadotropic hypogonadism
